U2-type spliceosomal complex (GO:0005684)
Homo sapiens, miEAA, GO Annotations indirect mature

microRNAs (323):
hsa-let-7a-5p, hsa-let-7b-5p, hsa-let-7c-5p, hsa-let-7f-2-3p, hsa-let-7f-5p, hsa-miR-100-5p, hsa-miR-103a-3p, hsa-miR-106a-3p, hsa-miR-106a-5p, hsa-miR-106b-5p, hsa-miR-10a-5p, hsa-miR-1185-1-3p, hsa-miR-1185-2-3p, hsa-miR-122-5p, hsa-miR-1224-3p, hsa-miR-1247-3p, hsa-miR-1252-5p, hsa-miR-1260b, hsa-miR-1267, hsa-miR-127-5p, hsa-miR-1271-5p, hsa-miR-1273h-5p, hsa-miR-1275, hsa-miR-1276, hsa-miR-1281,
hsa-miR-1285-5p, hsa-miR-129-5p, hsa-miR-1295b-5p, hsa-miR-1304-3p, hsa-miR-1307-3p, hsa-miR-130a-3p, hsa-miR-130b-3p, hsa-miR-130b-5p, hsa-miR-1468-3p, hsa-miR-150-5p, hsa-miR-1537-5p, hsa-miR-15b-5p, hsa-miR-16-5p, hsa-miR-17-5p, hsa-miR-183-5p, hsa-miR-186-3p, hsa-miR-186-5p, hsa-miR-18a-3p, hsa-miR-1911-3p, hsa-miR-1912-3p, hsa-miR-1914-3p, hsa-miR-193b-3p, hsa-miR-194-3p, hsa-miR-19a-3p, hsa-miR-19a-5p,
hsa-miR-19b-1-5p, hsa-miR-19b-2-5p, hsa-miR-19b-3p, hsa-miR-202-5p, hsa-miR-204-3p, hsa-miR-2052, hsa-miR-20a-5p, hsa-miR-20b-3p, hsa-miR-20b-5p, hsa-miR-221-3p, hsa-miR-222-3p, hsa-miR-2276-3p, hsa-miR-26b-5p, hsa-miR-296-3p, hsa-miR-301a-3p, hsa-miR-301b-3p, hsa-miR-302a-3p, hsa-miR-302b-3p, hsa-miR-302c-3p, hsa-miR-302d-3p, hsa-miR-302e, hsa-miR-30a-3p, hsa-miR-30a-5p, hsa-miR-30b-3p, hsa-miR-30c-1-3p,
hsa-miR-30c-2-3p, hsa-miR-3122, hsa-miR-3130-3p, hsa-miR-3130-5p, hsa-miR-3135b, hsa-miR-3153, hsa-miR-3160-3p, hsa-miR-3176, hsa-miR-3184-5p, hsa-miR-3187-3p, hsa-miR-3189-3p, hsa-miR-3190-5p, hsa-miR-3191-5p, hsa-miR-3192-5p, hsa-miR-3194-3p, hsa-miR-3199, hsa-miR-32-3p, hsa-miR-320a-3p, hsa-miR-320b, hsa-miR-320c, hsa-miR-320d, hsa-miR-323a-5p, hsa-miR-324-3p, hsa-miR-324-5p, hsa-miR-325,
hsa-miR-326, hsa-miR-330-5p, hsa-miR-331-3p, hsa-miR-342-3p, hsa-miR-345-5p, hsa-miR-34a-5p, hsa-miR-34c-5p, hsa-miR-3529-5p, hsa-miR-3622b-5p, hsa-miR-3650, hsa-miR-3652, hsa-miR-365a-5p, hsa-miR-365b-5p, hsa-miR-3666, hsa-miR-367-5p, hsa-miR-3672, hsa-miR-3680-3p, hsa-miR-3689a-3p, hsa-miR-3689b-3p, hsa-miR-3689c, hsa-miR-372-3p, hsa-miR-373-3p, hsa-miR-377-5p, hsa-miR-378a-5p, hsa-miR-379-5p,
hsa-miR-382-5p, hsa-miR-383-3p, hsa-miR-3907, hsa-miR-3913-5p, hsa-miR-3922-3p, hsa-miR-411-5p, hsa-miR-423-3p, hsa-miR-423-5p, hsa-miR-4252, hsa-miR-4261, hsa-miR-4267, hsa-miR-4284, hsa-miR-4294, hsa-miR-4295, hsa-miR-4297, hsa-miR-431-5p, hsa-miR-4314, hsa-miR-4423-5p, hsa-miR-4429, hsa-miR-4430, hsa-miR-4432, hsa-miR-4447, hsa-miR-4454, hsa-miR-4455, hsa-miR-4472,
hsa-miR-4482-5p, hsa-miR-4485-5p, hsa-miR-4486, hsa-miR-4487, hsa-miR-449a, hsa-miR-449b-5p, hsa-miR-450a-1-3p, hsa-miR-450a-5p, hsa-miR-450b-5p, hsa-miR-451b, hsa-miR-452-3p, hsa-miR-4522, hsa-miR-4524b-3p, hsa-miR-4525, hsa-miR-4529-5p, hsa-miR-454-3p, hsa-miR-4540, hsa-miR-455-3p, hsa-miR-4632-3p, hsa-miR-4638-5p, hsa-miR-4639-5p, hsa-miR-4643, hsa-miR-4646-5p, hsa-miR-4649-5p, hsa-miR-4651,
hsa-miR-4663, hsa-miR-4665-5p, hsa-miR-4668-3p, hsa-miR-4696, hsa-miR-4718, hsa-miR-4722-3p, hsa-miR-4723-5p, hsa-miR-4726-3p, hsa-miR-4731-5p, hsa-miR-4738-5p, hsa-miR-4747-5p, hsa-miR-4753-3p, hsa-miR-4786-5p, hsa-miR-4789-3p, hsa-miR-4789-5p, hsa-miR-4793-3p, hsa-miR-4795-5p, hsa-miR-484, hsa-miR-493-5p, hsa-miR-495-5p, hsa-miR-498-5p, hsa-miR-4999-5p, hsa-miR-500b-3p, hsa-miR-5010-5p, hsa-miR-503-3p,
hsa-miR-503-5p, hsa-miR-504-3p, hsa-miR-504-5p, hsa-miR-505-3p, hsa-miR-507, hsa-miR-508-5p, hsa-miR-5089-5p, hsa-miR-512-3p, hsa-miR-518c-5p, hsa-miR-5194, hsa-miR-5196-5p, hsa-miR-519d-3p, hsa-miR-520a-3p, hsa-miR-520b-3p, hsa-miR-520c-3p, hsa-miR-520d-3p, hsa-miR-520d-5p, hsa-miR-520e-3p, hsa-miR-520g-3p, hsa-miR-520h, hsa-miR-524-5p, hsa-miR-526b-3p, hsa-miR-539-5p, hsa-miR-541-3p, hsa-miR-548aj-5p,
hsa-miR-548as-3p, hsa-miR-548au-3p, hsa-miR-548aw, hsa-miR-548c-3p, hsa-miR-548f-5p, hsa-miR-548g-5p, hsa-miR-548n, hsa-miR-548q, hsa-miR-548x-5p, hsa-miR-557, hsa-miR-558, hsa-miR-5581-5p, hsa-miR-5589-5p, hsa-miR-5691, hsa-miR-5693, hsa-miR-5698, hsa-miR-593-3p, hsa-miR-6077, hsa-miR-608, hsa-miR-6086, hsa-miR-615-3p, hsa-miR-619-5p, hsa-miR-625-5p, hsa-miR-627-3p, hsa-miR-627-5p,
hsa-miR-6499-3p, hsa-miR-6501-5p, hsa-miR-6506-5p, hsa-miR-6512-3p, hsa-miR-6513-5p, hsa-miR-6516-5p, hsa-miR-652-3p, hsa-miR-654-5p, hsa-miR-661, hsa-miR-6720-5p, hsa-miR-6727-3p, hsa-miR-6729-5p, hsa-miR-6731-5p, hsa-miR-6733-5p, hsa-miR-6734-3p, hsa-miR-6734-5p, hsa-miR-6736-3p, hsa-miR-6738-5p, hsa-miR-6739-5p, hsa-miR-6741-3p, hsa-miR-6747-3p, hsa-miR-6753-5p, hsa-miR-6756-5p, hsa-miR-6764-3p, hsa-miR-6766-5p,
hsa-miR-6769a-5p, hsa-miR-6769b-5p, hsa-miR-6778-3p, hsa-miR-6779-5p, hsa-miR-6780a-5p, hsa-miR-6782-5p, hsa-miR-6783-5p, hsa-miR-6787-3p, hsa-miR-6788-5p, hsa-miR-6789-3p, hsa-miR-6790-3p, hsa-miR-6805-3p, hsa-miR-6809-3p, hsa-miR-6815-5p, hsa-miR-6821-3p, hsa-miR-6824-3p, hsa-miR-6832-3p, hsa-miR-6838-3p, hsa-miR-6849-3p, hsa-miR-6864-3p, hsa-miR-6865-5p, hsa-miR-6867-5p, hsa-miR-6870-5p, hsa-miR-6878-5p, hsa-miR-6890-3p,
hsa-miR-7111-5p, hsa-miR-7160-5p, hsa-miR-744-3p, hsa-miR-744-5p, hsa-miR-766-3p, hsa-miR-7703, hsa-miR-7977, hsa-miR-8052, hsa-miR-8055, hsa-miR-8064, hsa-miR-8069, hsa-miR-8085, hsa-miR-8485, hsa-miR-876-3p, hsa-miR-877-3p, hsa-miR-887-5p, hsa-miR-924, hsa-miR-92a-3p, hsa-miR-93-3p, hsa-miR-93-5p, hsa-miR-939-3p, hsa-miR-943, hsa-miR-96-5p
